Relations of Homo sapiens TPR in MSigDB transcription factor motif sets, through Pathway Commons

TPR has its expression controlled by CREB1; FOXO4; PAX4; SMAD1; SP1; TFDP1.